15856041-FileS1
Homo sapiens, Harmonizome dataset GeneSigDB Published Gene Signatures

Study: PMID:15856041
Link: http://genesigdb.org/genesigdb/signaturedetail.jsp?signatureId=15856041-FileS1
Set type: PubMedID
Association: gene-PubMedID associations by PubMedID of publication reporting gene signature
Measurement: association by data aggregation

Genes (84):
ACSM1, ALPL, ANXA3, CCDC60, CDH1, CFI, CHST2, COL22A1, CPEB1, DDIT4L, DNAAF4, DOCK11, DPPA5, DSP, DYSF, E2F1, EFEMP1, ELOVL6, ELP2, ESRP1, ETV4, ETV5, GLDC, ITM2C, KHDC3L,
KIT, KLRG2, L1TD1, LIN28A, LRP4, LYPD6B, MNX1, MPHOSPH6, MYBL2, MYCL, MYCN, MYO5A, NANOG, NANOS3, NDFIP2, NFE2L3, NSMAF, OSBPL3, PDPN, PHLDA3, PIF1, PIM2, PLBD1, POU5F1, PRDM1,
PROCR, PUDP, RAB15, RAP1GAP2, RESF1, RNF125, SALL4, SCGB3A2, SEMA3A, SLC25A16, SLC35A2, SLC38A1, SLC43A1, SLC66A3, SLC7A3, SNX10, SOX17, SOX4, ST6GAL1, TCL1A, TCL1B, TEAD4, TENT5B, TFAP2C, TFCP2L1,
TIMELESS, TMEM51, TMF1, TRNP1, UGCG, UNG, UPP1, WDHD1, XBP1
